Organism: Homo sapiens
Source: miEAA, NPInter mature

microRNAs (4):
hsa-miR-186-3p, hsa-miR-33a-3p, hsa-miR-615-3p, hsa-miR-944

microRNA set: MRPS15
